Organism: Homo sapiens
Source: Harmonizome dataset CTD Gene-Chemical Interactions
Set type: chemical
Association: gene-chemical associations by manual literature curation
Measurement: association by literature curation

Genes (10):
- ABCC1 (ATP binding cassette subfamily C member 1 (ABCC1 blood group))
- CYP1A1 (cytochrome P450 family 1 subfamily A member 1)
- CYP1B1 (cytochrome P450 family 1 subfamily B member 1)
- CYP3A4 (cytochrome P450 family 3 subfamily A member 4)
- CYP3A5 (cytochrome P450 family 3 subfamily A member 5)
- NFKBIA (NFKB inhibitor alpha)
- NOS2 (nitric oxide synthase 2)
- PKM (pyruvate kinase M1/2)
- SLC16A1 (solute carrier family 16 member 1)
- TNF (tumor necrosis factor)

Gene list: diosmetin
A monomethoxyflavone that is the 4'-methyl ether derivative of luteolin. (Chemical Entities of Biological Interest Ontology, CHEBI_4630)
Link: http://ctdbase.org/detail.go?type=chem&acc=C039602
